ATROPINE
Homo sapiens, Harmonizome dataset DGIdb Drug Targets 2026

A racemate composed of equimolar concentrations of (S)- and (R)-atropine . It is obtained from deadly nightshade (Atropa belladonna) and other plants of the family Solanaceae. (Chemical Entities of Biological Interest Ontology, CHEBI_16684)

Link: https://dgidb.org/results?searchType=drug&searchTerms=ATROPINE
Set type: drug
Association: protein-drug associations by data aggregation and curation
Measurement: association by data aggregation

Genes (12):
GUCA2A CXCL10 F2R CYP19A1 CHRM5 CYP3A5 CHRM1 CHRM2 CHRM4 CHRM3 ADRA2A AR
